DDX47 K562
Homo sapiens, ENCODE eCLIP, as collected in the RBP Gene Set Collection v1.0

Content: genes whose RNA carries reproducible eCLIP peaks of the protein in the named cell line

Bound RNAs (93):
ABO ACTB AIG1 ARHGEF10 B3GALT1-AS1 CBFA2T3 CCAR1 CENPIP1 CENPM COL18A1 CROCC DAZAP1 DOT1L DSCR4 DVL1 EGFL7 EHMT1 EMC10 FAM234B FOXK2 FYTTD1 GAS6 GATA2-AS1 GCNT1 GET4
GMPR GPI GSE1 HFM1 IGF2BP3 INTS11 KBTBD11-OT1 KCNJ6 LARP1 LINC00115 LRP8 MAN1B1 MATR3 MIR17HG MIR3667HG NCOR2 NOL4L NOTCH1 NPIPA1 NUP210 OAZ1 PCBD2 PDCD6 PDCD6-AHRR PDE3A
PHF2 PHRF1 PIAS4 PID1 PIEZO1 PKD1P3 PPFIA1 PPP1R12C PPP2R5C PXMP2 R3HDM4 RILPL1 RNU1-2 RNU1-4 RNU2-2 RYR2 SCARNA16 SEC14L1 SIN3B SLC19A1 SLCO5A1 SLIRP SNHG20 SNHG4 SNORA74A
STK11 STRBP SUN1 TBC1D22A TCF25 TCFL5 TMC6 TMEM181 TNKS TOM1 TSPEAR-AS1 UBBP4 UCKL1 VEGFA WDR74 XPO1 XXYLT1 ZFPM1
